SPATS2
Homo sapiens, miEAA, miRTarBase mature

microRNAs (27):
hsa-miR-3921 hsa-miR-301b-5p hsa-miR-519e-5p hsa-miR-590-3p hsa-miR-4639-3p hsa-miR-8485 hsa-miR-146a-3p hsa-miR-519d-5p hsa-miR-5187-3p hsa-miR-7110-3p hsa-miR-103a-3p hsa-miR-4680-3p hsa-miR-6817-3p hsa-miR-3613-3p hsa-miR-301a-5p hsa-miR-4653-5p hsa-miR-1324 hsa-miR-296-3p hsa-miR-515-5p hsa-miR-3184-3p hsa-miR-5695 hsa-miR-6873-3p hsa-miR-603 hsa-miR-4668-5p hsa-miR-3154
hsa-let-7a-5p hsa-miR-4427
